# purine nucleotide uniporter activity

Organism: Macaca mulatta
Source: Gene Ontology annotations
Aspect: molecular function
Evidence codes: IEA electronic annotation

Catalysis of the active transport of purine nucleotides across a membrane by a mechanism involving conformational change, where energy for active transport is derived from membrane potential if the solute is charged.

Genes annotated directly (1):
- SLC17A9 (solute carrier family 17 member 9): enables, IEA

Identifier: GO:0160042
Parent terms: is a purine nucleotide transmembrane transporter activity; is a membrane potential driven uniporter activity
